positive regulation of developmental growth (GO:0048639)
Mus musculus, miEAA, GO Annotations indirect mature

microRNAs (18):
- mmu-let-7b-5p
- mmu-miR-133a-3p
- mmu-miR-15a-5p
- mmu-miR-1a-3p
- mmu-miR-223-3p
- mmu-miR-296-3p
- mmu-miR-297a-5p
- mmu-miR-298-5p
- mmu-miR-30e-5p
- mmu-miR-324-3p
- mmu-miR-34b-5p
- mmu-miR-466d-5p
- mmu-miR-466i-5p
- mmu-miR-466k
- mmu-miR-466l-5p
- mmu-miR-758-3p
- mmu-miR-7b-5p
- mmu-miR-96-3p
